# Gonocyte:Gonad

Organism: Homo sapiens
Source: Enrichr library CellMarker Augmented 2021
Set type: marker genes of a cell type
Resource: http://biocc.hrbmu.edu.cn/CellMarker/

Genes (85):
- TSSC2 (tumor suppressing subtransferable candidate 2 (pseudogene))
- APELA (apelin receptor early endogenous ligand)
- DNMT3B (DNA methyltransferase 3 beta)
- CALB1 (calbindin 1)
- PIF1 (PIF1 5'-to-3' DNA helicase)
- POU5F1 (POU class 5 homeobox 1)
- TEX13B (testis expressed 13B)
- PAICSP7 (phosphoribosylaminoimidazole carboxylase, phosphoribosylaminoimidazole succinocarboxamide synthetase pseudogene 7)
- CHEK2 (checkpoint kinase 2)
- HES3 (hes family bHLH transcription factor 3)
- UTF1 (undifferentiated embryonic cell transcription factor 1)
- FGF19 (fibroblast growth factor 19)
- VASH2 (vasohibin 2)
- ZFP42 (ZFP42 zinc finger protein)
- VRTN (vertebrae development associated)
- HELLS (helicase, lymphoid specific)
- DAZL (deleted in azoospermia like)
- CRYGFP (crystallin gamma F, pseudogene)
- TRIML2 (tripartite motif family like 2)
- SCGB3A2 (secretoglobin family 3A member 2)
- ZNF738 (zinc finger protein 738)
- DPPA5 (developmental pluripotency associated 5)
- CRYGEP (crystallin gamma E, pseudogene)
- ZIC3 (Zic family zinc finger 3)
- DPPA4 (developmental pluripotency associated 4)
- C1orf94 (chromosome 1 open reading frame 94)
- VN1R51P (vomeronasal 1 receptor 51 pseudogene)
- NANOGP1 (Nanog homeobox pseudogene 1)
- NASP (nuclear autoantigenic sperm protein)
- OR52A1 (olfactory receptor family 52 subfamily A member 1)
- LRRK1 (leucine rich repeat kinase 1)
- ORC6 (origin recognition complex subunit 6)
- NODAL (nodal growth differentiation factor)
- ZNF850 (zinc finger protein 850)
- ZSCAN10 (zinc finger and SCAN domain containing 10)
- ECEL1P1 (endothelin converting enzyme like 1 pseudogene 1)
- SALL4 (spalt like transcription factor 4)
- NMRK2 (nicotinamide riboside kinase 2)
- DPPA3 (developmental pluripotency associated 3)
- LEFTY2 (left-right determination factor 2)
- FGF4 (fibroblast growth factor 4)
- CRIPTO3 (cripto, EGF-CFC family member 3)
- CLDN6 (claudin 6)
- NANOG (Nanog homeobox)
- ZNF589 (zinc finger protein 589)
- UCMA (upper zone of growth plate and cartilage matrix associated)
- ABHD12B (abhydrolase domain containing 12B)
- CER1 (cerberus 1, DAN family BMP antagonist)
- TERF1 (telomeric repeat binding factor 1)
- PRDM14 (PR/SET domain 14)
- NUTM1 (NUT midline carcinoma family member 1)
- FOXH1 (forkhead box H1)
- RPL39L (ribosomal protein L39 like)
- CRIPTO (cripto, EGF-CFC family member)
- FAM220CP (family with sequence similarity 220 member C, pseudogene)
- NLRP7 (NLR family pyrin domain containing 7)
- MIXL1 (Mix paired-like homeobox)
- ARID3B (AT-rich interaction domain 3B)
- NKX1-2 (NK1 homeobox 2)
- CDX4 (caudal type homeobox 4)
- ATXN3 (ataxin 3)
- SEMG1 (semenogelin 1)
- HHLA1 (HHLA1 neighbor of OC90)
- CCDC172 (coiled-coil domain containing 172)
- CA14 (carbonic anhydrase 14)
- ZNF90 (zinc finger protein 90)
- SPMIP5 (sperm microtubule inner protein 5)
- ACOXL (acyl-CoA oxidase like)
- DPPA2 (developmental pluripotency associated 2)
- CCDC150 (coiled-coil domain containing 150)
- NANOGP8 (Nanog homeobox retrogene P8)
- ITLN2 (intelectin 2)
- L1TD1 (LINE1 type transposase domain containing 1)
- OTX2 (orthodenticle homeobox 2)
- NR6A1 (nuclear receptor subfamily 6 group A member 1)
- FOXI3 (forkhead box I3)
- TRIM71 (tripartite motif containing 71)
- SLC7A3 (solute carrier family 7 member 3)
- LIN28A (lin-28 RNA binding posttranscriptional regulator A)
- CLDN19 (claudin 19)
- FLVCR1 (FLVCR choline and heme transporter 1)
- GABRP (gamma-aminobutyric acid type A receptor subunit pi)
- FANCD2 (FA complementation group D2)
- GDF3 (growth differentiation factor 3)
- EPHA1 (EPH receptor A1)
